mmu-miR-494
Mus musculus, miRecords validated targets

Validated targets (2):
- Bmal1 (basic helix-loop-helix ARNT like 1): PMID 21799909
- cKit: PMID 21799909
